# benign familial infantile seizures 5

Organism: Drosophila melanogaster
Source: Alliance of Genome Resources disease annotations
Evidence codes: IEA electronic annotation

A benign familial infantile epilepsy that is characterized by afebrile partial complex or generalized tonic-clonic seizures occurring between 3 and 12 months of age with a good response to medication and no neurologic sequelae and that has material basis in mutation in the SCN8A gene on chromosome 12q13.

Associated genes (1):
- para (paralytic): implicated via orthology, IEA based on SCN8A (Hsa)

Identifier: DOID:0081118
Synonyms: benign familial infantile convulsions 5; BFIC5; BFIS5
Parent terms: is a autosomal dominant disease; is a benign familial infantile epilepsy
